# Endocrine cells, Pancreas

Organism: Homo sapiens
Source: singleCellBase
Tissue: Pancreas

Markers, PMID 31699795 (2):
- NEUROD1 (neuronal differentiation 1)
- NKX2-2 (NK2 homeobox 2)

Markers, PMID 32094658 (5):
CHGA ISL1 NEUROD1 NEUROG3 NKX2-2

Markers, PMID 32354994 (5):
- GCG (glucagon)
- INS (insulin)
- ISL1 (ISL LIM homeobox 1)
- PPY (pancreatic polypeptide)
- SST (somatostatin)

Papers: Single-Cell RNA Sequencing Reveals Stromal Evolution into LRRC15+ Myofibroblasts as a Determinant of Patient Response to Cancer Immunotherapy | Targeting the cytoskeleton to direct pancreatic differentiation of Human pluripotent stem cells | Single-cell resolution analysis of the Human pancreatic ductal progenitor cell niche
